Organism: Gallus gallus
Source: Gene Ontology annotations
Aspect: cellular component
Evidence codes: IBA biological aspect of ancestor; IEA electronic annotation

Genes annotated directly (2):
- RNASEH2B: part of, IEA; IBA
- TMEM223 (transmembrane protein 223): part of, IEA

GO term: ribonuclease H2 complex
A protein complex that possesses ribonuclease H activity, in which the catalytic subunit is a member of the RNase H2 (or HII) class. For example, in Saccharomyces the complex contains Rnh201p, Rnh202p and Rnh203p.
Identifier: GO:0032299
Synonyms: RNase H2 complex
Parent terms: is a intracellular protein-containing complex; is a catalytic complex
